Compound: Paliperidone
Species: Homo sapiens
Database: DSigDB
Evidence: PubChem bioassay activity

Targets (2):
- DRD1 (dopamine receptor D1): Potency 1.0 uM
- EHMT2 (euchromatic histone lysine methyltransferase 2): Potency 29.9349 uM
